# GAGGUGC

Organism: Gallus gallus
Source: miEAA, miRBase Seed family mature

microRNAs (1):
gga-miR-6548-3p
